Organism: Homo sapiens
Source: Enrichr
Each entry lists genes read from a pathway figure of a published paper.

PMC3649098 F3: CRP, TF, PPARA, IL16, TRF, VCAM1, ICAM1
PMC3649103 F1: TG, IRS1, FAS, FOXO1, APOB
PMC3649103 F2: ATIC, TG, IRS1, LPL, FAS
PMC3649977 F2: C6, XIAP, BCL2, BAX, BID
PMC3650303 F5: RAD51, EXO1, RIF1, ATM, BRCA1, BRCA2, ATR
PMC3650722 F3: MRAS, SORT1, APOC3, PDGFD, LIPA
PMC3651056 F2: LTB, STAT6, LTA, PGD, IL13RA1, PGF
PMC5097370 F4: TGFB1, SMAD3, SMAD2, JUN, SMAD4
PMC3652284 F1: APC, TAFAZZIN, LRP6, LRP5, SOST, SFRP1
PMC3652374 F1: INSR, TG, MAG, IRS1, PLIN1, PDE3B, PDE5A, GRB10
PMC3652384 F2: SRC, LCK, STAT1, STAT3, JAK1, JAK2
PMC3653035 F2: LEF1, RYK, MAP1B, LRP6, RHO, LRP5
PMC3653120 F4: PCNA, GSK3B, PPARA, MYC, TNF
PMC7836472 F5: IL6, ERBB2, MYC, MTOR, EGFR, RAF1
PMC3653431 F2: SMAD5, SMAD4, STAT3, SMAD1, IL6R, JAK1, BMP6, JAK2
PMC3653932 F7: MYD88, APC, AXIN1, TLR4, LGR5
PMC3655383 F2: IL6, MAG, IRS1, IL6R, TNF, CD36
PMC3656004 F11: TRPC6, RYR1, TRPC3, PTEN, CD38
PMC3657461 F3: AR, CCL12, CDH2, PTEN, CCL2, FKBP5
PMC3657461 F4: AR, ATF3, IL6, STAT3, BRCA1, BRCA2, JAK2
PMC3657461 F5: JUN, BAD, PTEN, HRAS, GRB2
PMC3657461 F6: SMAD3, AR, SMAD2, SMAD4, BMP10, SMAD7
PMC3657461 F7: AR, GSK3B, APC, MYC, LRP6, LRP5
PMC3126159 F4: TBK1, APAF1, XIAP, IRF3, BAX
PMC5441763 F5: CXCL12, SYK, CXCR4, CD19, FOXO1
PMC3659771 F2: NOTCH4, NOTCH1, FOXC2, FOXC1, HEY2, HEY1, EPHB4
PMC3660063 F2: DUSP5, DUSP6, EGF, GRB2, EGFR
PMC3660716 F1: SOCS3, IRS1, IRS2, STAT3, GRB2, MTOR, JAK2
PMC3660828 F3: CDS1, PGS1, PHB2, PC, PCX, ATP23, PGP
PMC3425527 F1: SMO, SUFU, PTCH1, GLI2, GLI1
PMC3661940 F1: GALR3, GALR2, CX3CR1, OPRL1, CCK
PMC3875780 F3: TLR2, IRF4, CD14, TLR5, TLR4
PMC3662247 F6: MYD88, TRAF6, IRF3, TIRAP, HMGB1, CD14, TLR4
PMC3179812 F6: STAT3, XIAP, PDCD4, NANOG, CD44
PMC2852112 F1: ATG3, ATG10, ATG7, MTOR, ATG14, ATG5, ATG12
PMC3663521 F7: MMP7, DAP, LRP6, AXIN2, LRP5
PMC3663533 F8: TLR2, MYD88, TRAF6, LRP6, TIRAP, LRP5, CD14, TLR4
PMC4790729 F1: IRS1, PTEN, GRB2, ELK1, MTOR, RAF1, SOS1
PMC3576161 F1: MTRR, FOLH1, MTHFR, MTR, COMT
PMC4463992 F2: SP1, S100A2, VHL, CENPB, S100A11

Collection: PFOCR Pathways 2023
